Gene list: GOBP_INORGANIC_ION_HOMEOSTASIS
Species: Mus musculus
Database: MSigDB 2026.2.Mm, GO biological process
Description: inorganic ion homeostasis
Exact source: GO:0098771

Members (497):
1600014C10Rik, Abcb6, Abcb7, Abcc2, Abcc6, Aco1, Acvr2b, Adcy8, Adora1, Afg3l2, Agt, Agtr2, Alas2, Alpl, Ank, Ank1, Ank2, Ank3, Ankrd9, Anxa6, Anxa7, Ap3b1, Ap3b2, Apc, Aplp2,
Apoe, App, Arf1, Asph, Atf4, Atox1, Atp12a, Atp13a1, Atp13a2, Atp13a3, Atp13a4, Atp13a5, Atp1a1, Atp1a2, Atp1a3, Atp1a4, Atp1b1, Atp1b2, Atp1b3, Atp2a1, Atp2a2, Atp2a3, Atp2b1, Atp2b2, Atp2b3,
Atp2b4, Atp2c1, Atp2c2, Atp4a, Atp4b, Atp6ap1, Atp6v0a2, Atp6v0d1, Atp6v1a, Atp6v1b1, Atp6v1g1, Atp7a, Atp7b, B2m, Bak1, Bax, Bcl2, Bdh2, Bmp2, Bmp6, Bmpr1a, Bnip3, Bok, Bola2, Bsnd,
Btbd9, Cacna1a, Cacna1b, Cacna1c, Cacna1d, Cacna1e, Cacna1f, Cacnb2, Cacnb4, Calb1, Calb2, Calca, Calcb, Calhm5, Camk2d, Car12, Cartpt, Casq2, Casr, Cav1, Cav2, Cav3, Ccdc115, Ccdc22, Ccdc3,
Ccdc47, Ccl2, Ccl3, Ccl5, Ccl8, Ccr1, Ccr1l1, Ccr2, Cd40, Cdh23, Cdh5, Cdk5, Cherp, Chga, Chp1, Chrna7, Cib2, Cib3, Cisd1, Ckb, Clcc1, Cln3, Clstn1, Cnga1, Cngb1,
Cnnm1, Cnnm2, Cnnm3, Cnnm4, Cnr1, Coa5, Commd1, Commd3, Comt, Corin, Cox10, Cox19, Cp, Csrp3, Cst5, Ctrc, Cul5, Cyb561, Cyb561a3, Cybrd1, Cyp27b1, Dhrs7c, Disc1, Dmpk, Dmtn,
Drd2, Drd3, Drd4, Edn1, Edn2, Edn3, Ednra, Ednrb, Efhc1, Egln1, Eif2ak1, Enpp1, Enpp3, Epas1, Epb42, Erc1, Erc2, Erfe, Ext1, Ext2, F2, Fam20a, Fam3a, Fasl, Fate1,
Fbxl5, Fech, Fgf23, Fgfr1, Fgfr3, Fgfr4, Frrs1, Ftdc1, Ftdc2, Fth1, Fthl17a, Fthl17b, Fthl17c, Fthl17e, Fthl17f, Ftl1, Ftmt, Fto, Fxn, Fxyd1, Fzd9, Gcm2, Gdf2, Glrx3, Glrx5,
Glul, Gper1, Gpr12, Gpr3, Grid2ip, Grik2, Grin1, Grin2a, Grin2b, Grina, Hamp, Hamp2, Hc, Hcrtr1, Hcrtr2, Heph, Hephl1, Herpud1, Hexb, Hfe, Hif1a, Hjv, Hmox1, Hmox2, Hps1,
Hpx, Hrc, Htr1b, Htr2a, Htr2b, Htr2c, Htt, Hyal2, Ifng, Il1a, Immt, Inpp4b, Ireb2, Iscu, Itpr1, Itpr3, Josd2, Jph2, Kcna1, Kcna5, Kcne3, Kcnh1, Kcnh2, Kcnj10, Kcnj13,
Kcnk16, Kcnma1, Kcnq1, Kctd17, Kctd7, Kdr, Kel, Kl, Klhl3, Lcn2, Lcn6, Letm1, Letmd1, Maip1, Marcksl1, Mc3r, Mcoln1, Mcu, Mcub, Mcur1, Mecr, Mfn2, Micu1, Micu2, Micu3,
Mir122, Mir17, Mllt6, Mon1a, Mt1, Mt2, Mt3, Mt4, Mtss1, Myc, Myh7b, Myo5a, Naglu, Ncoa4, Ncs1, Ndfip1, Neo1, Nherf1, Nol3, Nppc, Nptn, Npy, Npy1r, Nr3c2, Nt5e,
Ntrk2, Nubp1, Nucb2, Osbpl2, Otc, P2rx1, P2rx2, P2ry1, P2ry2, P2ry4, Pacs2, Pdzd8, Picalm, Pik3cb, Pkd2, Pkhd1, Pln, Pml, Prkaca, Prkca, Prkcb, Prkce, Prnd, Prnp, Psen1,
Psen2, Pth, Pth1r, Pthlh, Ptk2, Pygm, Rap1gds1, Rgn, Rhag, Rhbg, Rhcg, Rhd, Rimbp2, Rmdn3, Ryr1, Ryr2, Ryr3, S100b, Scara5, Scn7a, Scnn1a, Scnn1b, Scnn1g, Sco1, Sco2,
Selenok, Selenon, Sfrp4, Sgcd, Sgk1, Slc10a7, Slc11a1, Slc11a2, Slc12a1, Slc12a2, Slc12a4, Slc12a5, Slc12a6, Slc17a6, Slc17a7, Slc17a8, Slc1a1, Slc1a3, Slc24a1, Slc24a2, Slc24a3, Slc24a4, Slc24a5, Slc25a23, Slc25a27,
Slc30a1, Slc30a10, Slc30a2, Slc30a5, Slc30a7, Slc30a8, Slc30a9, Slc31a1, Slc31a2, Slc34a1, Slc34a2, Slc34a3, Slc35g1, Slc37a4, Slc39a10, Slc39a13, Slc39a14, Slc39a4, Slc39a5, Slc39a6, Slc39a7, Slc39a8, Slc39a9, Slc40a1, Slc41a1,
Slc8a1, Slc8a2, Slc8a3, Slc8b1, Slc9a1, Slc9a3, Slc9b2, Slco2b1, Smad1, Smad4, Smad5, Smad9, Smdt1, Snx10, Sod1, Sod2, Spp1, Sppl2c, Spx, Stc1, Stc2, Steap2, Steap3, Steap4, Stim1,
Stim2, Stk39, Stoml2, Sv2a, Sv2b, Synpo, Sypl2, Tbxas1, Tcirg1, Tesc, Tex101, Tfr2, Tfrc, Tgfb1, Tgm2, Thada, Tmbim6, Tmc6, Tmc8, Tmco1, Tmem163, Tmem165, Tmem174, Tmem178, Tmem199,
Tmem203, Tmem64, Tmem94, Tmprss3, Tmprss6, Tmtc2, Tmtc4, Tnfsf11, Tnni3, Tpcn2, Trdn, Trf, Trim24, Trmt10a, Trpa1, Trpc1, Trpc2, Trpc3, Trpc4, Trpc5, Trpc6, Trpc7, Trpm7, Trpm8, Trpv1,
Trpv4, Trpv5, Trpv6, Tspoap1, Ttc7, Tunar, Umod, Unc93a, Upk3a, Vapb, Vdr, Vps54, Wfs1, Wnk1, Wnk4, Wnt5a, Xk, Xpr1, Ywhae, Zng1, Znhit1, Znrf2
